Organism: Drosophila melanogaster
Source: Alliance of Genome Resources disease annotations
Evidence codes: IEA electronic annotation

Associated genes (2):
- Pld (Phospholipase D): implicated via orthology, IEA based on PLD1 (Hsa), SPO14 (Sce)
- pug (pugilist): implicated via orthology, IEA based on MTHFD1 (Hsa)

Disease: developmental cardiac valvular defect
A physical disorder that has material basis in homozygous or compound heterozygous mutation in the PLD1 gene on chromosome 3q26.
Identifier: DOID:0080633
Synonyms: cardiac valvular dysplasia 1; CVDP1; PLD1-related condition; PLD1-RELATED DISORDERS
Parent terms: is a Cardiac Valvular Dysplasia
